Hyperprolactinemia
Homo sapiens, Harmonizome dataset CTD Gene-Disease Associations

An acquired metabolic disease that has_material_basis_in the presence of abnormally-high levels of prolactin in the blood. (Human Disease Ontology, DOID_12700)

Link: http://ctdbase.org/detail.go?type=disease&acc=MESH:D006966
Set type: disease
Association: gene-disease associations by manual literature curation
Measurement: association by literature curation

Genes (499):
GAD1, LHB, GNRH1, PRL, DRD2, KCNH2, CYP3A4, TH, SLC22A2, HTR2C, ABCB1, HTR2A, DRD1, FOS, MAPK1, BDNF, MAPK3, CRH, CYP2D6, FSHB, TNF, NUPR1, EGR1, CTNNB1, ABCG2,
BCL2, CAMK2A, DEPP1, INS, IL1A, CHN1, RGS4, RGS2, CAMK4, COMT, INHBE, SLC22A3, SERPINA3, CCND3, GRIA2, CYP2C9, BCL2L1, NPPA, SOD1, CASP3, DRD3, RELN, LEP, HMGCS1, BAX,
SLC22A1, JUN, CCND1, TAGLN, FOSL1, NR3C1, EGR2, EFNA1, GAL, MAP2, IL6, ARC, PLCB1, ATF3, MAOB, LDLR, CYP1A2, CAT, CYP3A5, HTR2B, IL10, NPY, NR1I2, CXCL1, MAOA,
WIPI1, SLC6A4, HTR7, DUSP1, NPTX2, TAC1, PPP1R2, OXT, SC5D, MAPK8, IFNG, AKT1, PLP1, EGR3, AP1S1, REN, NFKB1, SERPINI1, NOS2, FAS, NGF, CYP1A1, MPO, IL18, ASNS,
SLC6A3, GSK3B, CYP2C19, RRM2, INHA, CDK5, FGF2, PRODH, ATP1B1, PRKACA, ADIPOQ, DRD4, GAD2, ENC1, GABRP, BHLHE40, DCLK1, LMCD1, DDIT4, CITED2, IL1B, NR1I3, FAM20C, PRLR, SLC2A3,
HOMER1, SLC17A6, GRIK2, FOSB, NUMBL, VEGFA, AVP, IL2, RELA, WNT5A, GNAI3, GDPD3, PPP3CA, NFKBIZ, MYOF, GABRA1, MAP2K1, SLC2A1, MKI67, PENK, PRKCB, ACP5, SLC47A1, HTR1A, ATXN3,
GAST, HSPB8, RAC1, GNA12, BAD, ABCC3, GRIA1, NTS, SLC7A11, IL4, TJP2, CASP8, CAPN2, HPCAL1, MAPK6, CD55, FOSL2, RAPGEF4, OGFOD1, PPARG, GDNF, PPP1R1B, CA12, CKS2, GSTO1,
GSK3A, BAG3, CDK4, SGK1, IL15RA, NR3C2, HSPA1A, GSTA1, CES1, VCAM1, PIK3R3, HIGD1A, BCAR3, PIM1, KRT19, SYBU, BMPR2, SRGN, PCDH7, VLDLR, BTG2, PALLD, SLC22A5, ID2, ATP8B2,
KMT2A, C3, AXIN2, PDLIM7, PHYH, CD44, MYC, CCNA2, CKB, PCNA, CYP2B6, PDE4B, HOXA10, HLA-G, OXTR, RAB31, CREM, KLF4, CYP2A6, CTSD, GCLM, HMGCR, ALDOA, AIF1L, BACH1,
CTSH, HSP90AA1, STAT3, GSTP1, LSS, SOD2, MAP1B, MTUS1, UBE2C, NRP1, IL12B, RORB, SLC6A20, RGS20, SLC24A3, ABCB11, SNAP25, CAMK2D, MAPK14, ICAM1, SLC16A3, SIPA1L2, SFRP2, EDN1, NCOA3,
MMP14, NR4A1, EFNA5, CYP2E1, MAP1A, WWC1, BET1L, ARPC4, CAMK2B, GNAS, IGFBP3, CTSL, GNAI1, CSNK2A1, MAPKAPK2, KCNA1, AGPAT4, ABCC1, SOD3, CYP2C8, POMC, S100G, KRT17, DEPTOR, NEDD4L,
TP53, S100A9, SEPTIN4, FMOD, STX1A, NR5A2, SLPI, CREBBP, SOCS1, FNDC4, RGS8, NELL2, MMP10, KLHL24, EGFR, CEBPD, CXCL2, CALR, NMU, SATB1, FHL2, CFTR, CDKN1A, CISH, NDNF,
DAB1, RBM24, MMP16, PAFAH1B3, SEMA3B, JDP2, WNT4, PKM, TGFB1, WFS1, SMTN, EPHA4, CREBRF, GJA1, THBS1, CAPN1, AR, RND3, ADRB1, SEC62, SLC29A1, PDLIM3, RBM14, JAK2, CCL2,
CDKN1B, DUSP6, SCD, CTSK, CD81, BMP7, FABP1, MAP3K12, PPP1R1A, RAI14, CDC14B, CST3, TCF4, FAXDC2, TUBB3, RGS10, ARL4D, CRABP1, FAM107A, STAR, PDIA4, SLK, SMOC2, TACC1, ST3GAL6,
NEXN, SLC1A1, NGFR, MAP3K1, OCIAD2, GPX3, EDNRB, VSNL1, ATP6V1B2, XAF1, SRPX, MMP7, SPHK1, HNRNPAB, STC2, SORBS2, HSPA6, ADAMTS1, TNFSF10, CDH1, TAT, CHGA, ADRA1A, ADRA2A, IGFBP4,
GJB2, ALDOC, CD68, ABCG1, CYCS, CNR1, AREG, KCND2, IL4R, P4HA2, CRYAB, DKK1, LDHB, SOCS2, BSCL2, TTR, PKP2, SESN2, BID, IL12A, DLG3, SERPINE1, ADCY5, BLNK, RBP1,
TRIB2, TRIB3, TMEM200A, ESR2, CTSB, PMP22, LEPR, TRPV6, OLFM1, NFE2L1, PPP2R2B, MMD, LTF, GSTA2, GAP43, HSD17B11, LPAR3, RET, FABP3, MCM5, CMTM3, SCARB1, MYH7, RASGRP1, PMEPA1,
DICER1, ESR1, IGF1R, CDK2, DDC, FABP4, LRG1, PTPRK, CAMK2N1, ARPC1B, CLDN7, PDE6D, MMP3, NDP, PHACTR1, MSTN, ART5, CCNG2, IRX2, CCN3, CDK7, CMBL, NFE2L2, GCK, SPSB1,
KLF9, IGFBP2, HPN, NPY1R, ANK3, HSD17B6, PBX1, QSOX1, EIF1, IGF1, STX8, SEMA3F, MEGF10, LOXL4, HNF4A, CCNL1, TMEM54, SLIT2, DKC1, DBN1, SLC1A2, LIF, TSC22D3, GFAP, KCNJ8,
ARL6IP5, COIL, HAND2, SYT13, MAN2B2, F2, AFMID, GPR39, XPO5, ATP1B3, SPON1, SLC22A24, PRDX5, MGP, DNAJB9, HRH1, PGR, ARG2, PRKACB, CD8A, TP53INP1, ANP32A, DIO3, LOXL1
